positive regulation of integrin biosynthetic process (GO:0045726)
Homo sapiens, miEAA, GO Annotations indirect mature

microRNAs (132):
- hsa-miR-137-3p
- hsa-miR-6878-5p
- hsa-miR-548bb-3p
- hsa-miR-7155-5p
- hsa-miR-5010-5p
- hsa-miR-21-5p
- hsa-miR-548d-3p
- hsa-miR-92a-2-5p
- hsa-miR-4723-5p
- hsa-miR-631
- hsa-miR-335-5p
- hsa-miR-381-3p
- hsa-miR-8068
- hsa-miR-6832-3p
- hsa-miR-4668-3p
- hsa-miR-2115-3p
- hsa-miR-3153
- hsa-miR-422a
- hsa-miR-326
- hsa-miR-4667-5p
- hsa-miR-4446-5p
- hsa-miR-4665-5p
- hsa-miR-548h-3p
- hsa-miR-637
- hsa-miR-3160-5p
- hsa-miR-491-5p
- hsa-miR-4700-5p
- hsa-miR-31-5p
- hsa-miR-5698
- hsa-miR-488-5p
- hsa-miR-8085
- hsa-miR-199a-5p
- hsa-miR-603
- hsa-miR-6867-5p
- hsa-miR-147a
- hsa-miR-145-5p
- hsa-miR-193a-3p
- hsa-miR-3149
- hsa-miR-511-3p
- hsa-miR-651-3p
- hsa-miR-8058
- hsa-miR-552-3p
- hsa-miR-3679-3p
- hsa-miR-6826-3p
- hsa-miR-5193
- hsa-miR-34a-5p
- hsa-miR-6786-3p
- hsa-miR-6733-5p
- hsa-miR-5586-3p
- hsa-miR-548ac
- hsa-miR-589-3p
- hsa-miR-3926
- hsa-miR-1277-5p
- hsa-miR-4524a-3p
- hsa-miR-548z
- hsa-miR-548s
- hsa-miR-30c-2-3p
- hsa-miR-6818-5p
- hsa-miR-141-3p
- hsa-miR-205-5p
- hsa-miR-6868-3p
- hsa-miR-5011-5p
- hsa-miR-4725-3p
- hsa-miR-6511a-5p
- hsa-miR-4778-3p
- hsa-miR-297
- hsa-miR-378d
- hsa-let-7b-5p
- hsa-miR-30c-1-3p
- hsa-miR-650
- hsa-miR-6809-3p
- hsa-miR-2467-3p
- hsa-miR-7111-5p
- hsa-miR-660-3p
- hsa-miR-8089
- hsa-miR-8485
- hsa-miR-548c-3p
- hsa-miR-4696
- hsa-miR-378h
- hsa-miR-4443
- hsa-miR-1275
- hsa-miR-4271
- hsa-miR-190a-3p
- hsa-miR-567
- hsa-miR-23b-5p
- hsa-miR-142-5p
- hsa-miR-3148
- hsa-miR-4524b-3p
- hsa-miR-6780b-5p
- hsa-miR-4307
- hsa-miR-6739-5p
- hsa-miR-124-3p
- hsa-miR-375-3p
- hsa-miR-1910-3p
- hsa-miR-6870-5p
- hsa-miR-4644
- hsa-miR-378e
- hsa-miR-320a-3p
- hsa-miR-3612
- hsa-miR-148a-3p
- hsa-miR-2110
- hsa-miR-6788-5p
- hsa-miR-200a-3p
- hsa-miR-4668-5p
- hsa-miR-5009-5p
- hsa-miR-195-3p
- hsa-miR-29b-3p
- hsa-miR-378c
- hsa-miR-378i
- hsa-miR-378b
- hsa-miR-6871-5p
- hsa-miR-4525
- hsa-miR-223-5p
- hsa-miR-23a-5p
- hsa-miR-153-5p
- hsa-miR-510-3p
- hsa-miR-205-3p
- hsa-miR-4693-3p
- hsa-miR-5010-3p
- hsa-miR-3661
- hsa-miR-16-2-3p
- hsa-miR-378f
- hsa-miR-625-5p
- hsa-miR-361-5p
- hsa-miR-3690
- hsa-miR-185-5p
- hsa-miR-675-3p
- hsa-miR-378a-3p
- hsa-miR-330-5p
- hsa-miR-3924
- hsa-miR-6731-5p
- hsa-miR-619-3p
